Mafb (MAF bZIP transcription factor B)
Mus musculus, RegNetwork

Targets (8):
- Cd5l (CD5 antigen-like)
- Fos (Fos proto-oncogene, AP-1 transcription factor subunit)
- Gcg (glucagon)
- Jun (Jun proto-oncogene, AP-1 transcription factor subunit)
- Nfatc1 (nuclear factor of activated T cells, cytoplasmic, calcineurin dependent 1)
- Pax6 (paired box 6)
- Slc30a8 (solute carrier family 30 (zinc transporter), member 8)
- Taf5 (TATA-box binding protein associated factor 5)
